Organism: Homo sapiens
Source: miEAA, miRPathDB GO Biological process mature

microRNAs (1):
hsa-miR-133a-3p

microRNA set: positive regulation of low-density lipoprotein particle clearance
